Organism: Homo sapiens
Source: Harmonizome dataset NURSA Protein-Protein Interactions
Set type: interacting protein
Association: protein-protein associations by co-occurrence of proteins in complexes recovered using IP-MS
Measurement: protein complex by immuno-precipitation followed by mass spectrometry

Genes (3):
ENAH, THSD1, RAB5C

Gene set: VASP
vasodilator-stimulated phosphoprotein. Vasodilator-stimulated phosphoprotein (VASP) is a member of the Ena-VASP protein family. Ena-VASP family members contain an EHV1 N-terminal domain that binds proteins containing E/DFPPPPXD/E motifs and targets Ena-VASP proteins to focal adhesions. In the mid-region of the protein, family members have a proline-rich domain that binds SH3 and WW domain-containing proteins. Their C-terminal EVH2 domain mediates tetramerization and binds both G and F actin. VASP is associated with filamentous actin formation and likely plays a widespread role in cell adhesion and motility. VASP may also be involved in the intracellular signaling pathways that regulate integrin-extracellular matrix interactions. VASP is regulated by the cyclic nucleotide-dependent kinases PKA and PKG. [provided by RefSeq, Jul 2008] (NCBI Entrez Gene Database, 7408)
Link: http://www.ncbi.nlm.nih.gov/gene/7408
